# miRNA catabolic process (GO:0010587)

Organism: Mus musculus
Source: miEAA, GO Annotations indirect mature

microRNAs (31):
mmu-miR-297a-5p, mmu-miR-297c-5p, mmu-miR-717, mmu-miR-3074-5p, mmu-miR-297b-5p, mmu-miR-362-3p, mmu-miR-466m-3p, mmu-miR-329-3p, mmu-miR-434-3p, mmu-miR-126a-5p, mmu-miR-466f-3p, mmu-miR-1933-3p, mmu-miR-5119, mmu-miR-466i-3p, mmu-miR-383-5p, mmu-miR-9-5p, mmu-miR-615-5p, mmu-miR-466o-3p, mmu-miR-340-5p, mmu-miR-675-3p, mmu-miR-27a-5p, mmu-miR-743a-3p, mmu-miR-218-5p, mmu-miR-1b-5p, mmu-let-7a-5p,
mmu-miR-125b-5p, mmu-miR-1198-5p, mmu-miR-3097-3p, mmu-let-7c-5p, mmu-miR-743b-3p, mmu-miR-370-3p
